Mullegama-Klein-Martinez syndrome
Rattus norvegicus, Rat Genome Database disease ontology annotations

A syndromic X-linked intellectual disability characterized by global developmental delay with impaired intellectual development and poor speech and commonly associated with ear abnormalities, hearing loss, and dysmorphic facial features that has material basis in heterozygous or hemizygous mutation in the STAG2 gene on chromosome Xq25.

Identifier: DOID:0111845
Synonyms: MKMS; NEDXCF; X-linked neurodevelopmental disorder with craniofacial abnormalities
Parent terms: is a syndromic X-linked intellectual disability; is a X-linked recessive disease; is a Craniofacial Abnormalities
Evidence codes: ISO sequence orthology

Genes annotated directly (1):
- Stag2 (STAG2 cohesin complex component): ISO from OMIM; ISO from ClinVar PMID:25741868
